Organism: Rattus norvegicus
Source: Rat Genome Database disease ontology annotations
Evidence codes: ISO sequence orthology

Genes annotated directly (1):
- Aldoa (aldolase, fructose-bisphosphate A): ISO from CTD; ISO from OMIM

Disease: glycogen storage disease XII
A glycogen storage disease that has material basis in homozygous mutation in the ALDOA gene which encodes fructose-1,6-bisphosphate aldolase A, on chromosome 16p11.
Identifier: DOID:0061287
Synonyms: ALDOA Deficiency; ALDOA-RELATED CONDITION; Aldolase A Deficiency; GSD12; GSD XII; Red Cell Aldolase Deficiency
Parent terms: is a autosomal recessive disease; is a glycogen storage disease
